Gene list: Ubiquitin-conjugating enzyme E2
Species: Homo sapiens
Database: Harmonizome dataset InterPro Predicted Protein Domain Annotations
Link: https://www.ebi.ac.uk/interpro/entry/IPR000608
Set type: protein domain
Association: protein-protein domain associations by sequence similarity to domain signatures
Measurement: association by computational motif search

Genes (38):
- AKTIP (AKT interacting protein)
- UBE2C (ubiquitin conjugating enzyme E2 C)
- UBE2NL (ubiquitin conjugating enzyme E2 N like (gene/pseudogene))
- UBE2Q2 (ubiquitin conjugating enzyme E2 Q2)
- UBE2R2 (ubiquitin conjugating enzyme E2 R2)
- UBE2B (ubiquitin conjugating enzyme E2 B)
- CDC34 (cell division cycle 34, ubiquitin conjugating enzyme)
- UBE2D2 (ubiquitin conjugating enzyme E2 D2)
- UBE2J1 (ubiquitin conjugating enzyme E2 J1)
- UBE2T (ubiquitin conjugating enzyme E2 T)
- BIRC6 (baculoviral IAP repeat containing 6)
- UBE2I (ubiquitin conjugating enzyme E2 I)
- UBE2A (ubiquitin conjugating enzyme E2 A)
- UBE2E1 (ubiquitin conjugating enzyme E2 E1)
- UBE2G2 (ubiquitin conjugating enzyme E2 G2)
- UBE2H (ubiquitin conjugating enzyme E2 H)
- UBE2W (ubiquitin conjugating enzyme E2 W)
- UBE2G1 (ubiquitin conjugating enzyme E2 G1)
- UBE2E2 (ubiquitin conjugating enzyme E2 E2)
- UBE2V2 (ubiquitin conjugating enzyme E2 V2)
- UBE2S (ubiquitin conjugating enzyme E2 S)
- UBE2E3 (ubiquitin conjugating enzyme E2 E3)
- UBE2Q1 (ubiquitin conjugating enzyme E2 Q1)
- UBE2L6 (ubiquitin conjugating enzyme E2 L6)
- UBE2L3 (ubiquitin conjugating enzyme E2 L3)
- UBE2K (ubiquitin conjugating enzyme E2 K)
- UBE2O (ubiquitin conjugating enzyme E2 O)
- UBE2D1 (ubiquitin conjugating enzyme E2 D1)
- UBE2F (ubiquitin conjugating enzyme E2 F (putative))
- UBE2D3 (ubiquitin conjugating enzyme E2 D3)
- UBE2U (ubiquitin conjugating enzyme E2 U)
- UBE2M (ubiquitin conjugating enzyme E2 M)
- UBE2D4 (ubiquitin conjugating enzyme E2 D4)
- UBE2J2 (ubiquitin conjugating enzyme E2 J2)
- UBE2N (ubiquitin conjugating enzyme E2 N)
- UBE2QL1 (ubiquitin conjugating enzyme E2 QL1)
- UBE2Z (ubiquitin conjugating enzyme E2 Z)
- PEDS1-UBE2V1 (PEDS1-UBE2V1 readthrough)
